Collecting Duct Carcinoma of the Kidney
Homo sapiens, Enrichr library DisGeNET

Set type: genes associated with a disease
Resource: https://www.disgenet.org

Genes (137):
- TP53 (tumor protein p53)
- YIPF3 (Yip1 domain family member 3)
- CPQ (carboxypeptidase Q)
- GSTT1 (glutathione S-transferase theta 1)
- PIK3CA (phosphatidylinositol-4,5-bisphosphate 3-kinase catalytic subunit alpha)
- UNC5C (unc-5 netrin receptor C)
- SCARB1 (scavenger receptor class B member 1)
- RYR1 (ryanodine receptor 1)
- PNKD (PNKD metallo-beta-lactamase domain containing)
- SYNE2 (spectrin repeat containing nuclear envelope protein 2)
- IL4R (interleukin 4 receptor)
- CRABP1 (cellular retinoic acid binding protein 1)
- SFRP2 (secreted frizzled related protein 2)
- PAK1 (p21 (RAC1) activated kinase 1)
- TFE3 (transcription factor binding to IGHM enhancer 3)
- BIRC5 (baculoviral IAP repeat containing 5)
- TOP1 (DNA topoisomerase I)
- VIM (vimentin)
- KDM5C (lysine demethylase 5C)
- POMC (proopiomelanocortin)
- ENPP3 (ectonucleotide pyrophosphatase/phosphodiesterase 3)
- KRT19 (keratin 19)
- AKT1 (AKT serine/threonine kinase 1)
- MITF (melanocyte inducing transcription factor)
- ALDH1A1 (aldehyde dehydrogenase 1 family member A1)
- BIRC7 (baculoviral IAP repeat containing 7)
- CARD11 (caspase recruitment domain family member 11)
- FLCN (folliculin)
- NAV3 (neuron navigator 3)
- VMO1 (vitelline membrane outer layer 1 homolog)
- BAP1 (BRCA1 associated deubiquitinase 1)
- ZNF536 (zinc finger protein 536)
- RNF139 (ring finger protein 139)
- RELA (RELA proto-oncogene, NF-kB subunit)
- EPAS1 (endothelial PAS domain protein 1)
- EEF2 (eukaryotic translation elongation factor 2)
- KRT8 (keratin 8)
- GRB7 (growth factor receptor bound protein 7)
- MLLT10 (MLLT10 histone lysine methyltransferase DOT1L cofactor)
- SLC49A4 (solute carrier family 49 member 4)
- HSPD1 (heat shock protein family D (Hsp60) member 1)
- TSC1 (TSC complex subunit 1)
- NF2 (NF2, moesin-ezrin-radixin like (MERLIN) tumor suppressor)
- VDR (vitamin D receptor)
- PIDD1 (p53-induced death domain protein 1)
- BCHE (butyrylcholinesterase)
- NDRG1 (N-myc downstream regulated 1)
- AMACR (alpha-methylacyl-CoA racemase)
- RPL14 (ribosomal protein L14)
- CTSB (cathepsin B)
- KRT32 (keratin 32)
- ACY1 (aminoacylase 1)
- GSTP1 (glutathione S-transferase pi 1)
- MSGN1 (mesogenin 1)
- GSTM1 (glutathione S-transferase mu 1)
- AKAP13 (A-kinase anchoring protein 13)
- FAM111B (FAM111 trypsin like peptidase B)
- L1CAM (L1 cell adhesion molecule)
- HSPB1 (heat shock protein family B (small) member 1)
- TAGLN2 (transgelin 2)
- PGK1 (phosphoglycerate kinase 1)
- CRYAB (crystallin alpha B)
- FLT1 (fms related receptor tyrosine kinase 1)
- AP5M1 (adaptor related protein complex 5 subunit mu 1)
- LRP1B (LDL receptor related protein 1B)
- OGG1 (8-oxoguanine DNA glycosylase)
- FPGT (fucose-1-phosphate guanylyltransferase)
- SLC2A1 (solute carrier family 2 member 1)
- SLC5A3 (solute carrier family 5 member 3)
- PRAME (PRAME nuclear receptor transcriptional regulator)
- PDXDC1 (pyridoxal dependent decarboxylase domain containing 1)
- ERBB2 (erb-b2 receptor tyrosine kinase 2)
- PVALB (parvalbumin)
- PEBP1 (phosphatidylethanolamine binding protein 1)
- M6PR (mannose-6-phosphate receptor, cation dependent)
- MUC1 (mucin 1, cell surface associated)
- BTG3 (BTG anti-proliferation factor 3)
- HARS1 (histidyl-tRNA synthetase 1)
- MUC4 (mucin 4, cell surface associated)
- MME (membrane metalloendopeptidase)
- FAAH2 (fatty acid amide hydrolase 2)
- CAPG (capping actin protein, gelsolin like)
- TET2 (tet methylcytosine dioxygenase 2)
- VHL (von Hippel-Lindau tumor suppressor)
- MTOR (mechanistic target of rapamycin kinase)
- PDHB (pyruvate dehydrogenase E1 subunit beta)
- ASB15 (ankyrin repeat and SOCS box containing 15)
- KCNMA1 (potassium calcium-activated channel subfamily M alpha 1)
- MET (MET proto-oncogene, receptor tyrosine kinase)
- PRCC (proline rich mitotic checkpoint control factor)
- SPTBN4 (spectrin beta, non-erythrocytic 4)
- ACHE (acetylcholinesterase (Yt blood group))
- NLRP12 (NLR family pyrin domain containing 12)
- ZNF804A (zinc finger protein 804A)
- OR4C13 (olfactory receptor family 4 subfamily C member 13)
- HSPA9 (heat shock protein family A (Hsp70) member 9)
- APAF1 (apoptotic peptidase activating factor 1)
- SHANK1 (SH3 and multiple ankyrin repeat domains 1)
- CD274 (CD274 molecule)
- IL6R (interleukin 6 receptor)
- KRT7 (keratin 7)
- CTSD (cathepsin D)
- ANXA4 (annexin A4)
- HNF1A (HNF1 homeobox A)
- CSMD3 (CUB and Sushi multiple domains 3)
- SETD2 (SET domain containing 2, histone lysine methyltransferase)
- IL2 (interleukin 2)
- ALK (ALK receptor tyrosine kinase)
- GJB1 (gap junction protein beta 1)
- DAPK1 (death associated protein kinase 1)
- SMARCB1 (SWI/SNF related BAF chromatin remodeling complex subunit B1)
- TNFSF10 (TNF superfamily member 10)
- ELOC (elongin C)
- PBRM1 (polybromo 1)
- SOD2 (superoxide dismutase 2)
- DNHD1 (dynein heavy chain domain 1)
- IL6 (interleukin 6)
- HNF1B (HNF1 homeobox B)
- LDHB (lactate dehydrogenase B)
- ZNF765 (zinc finger protein 765)
- APRT (adenine phosphoribosyltransferase)
- LRRK2 (leucine rich repeat kinase 2)
- PTGS2 (prostaglandin-endoperoxide synthase 2)
- LMAN2L (lectin, mannose binding 2 like)
- ALAD (aminolevulinate dehydratase)
- CUL7 (cullin 7)
- FMN2 (formin 2)
- PTEN (phosphatase and tensin homolog)
- KEAP1 (kelch like ECH associated protein 1)
- AHNAK (AHNAK nucleoprotein)
- IFNA2 (interferon alpha 2)
- CRADD (CARD and death domain containing adaptor protein)
- CASP2 (caspase 2)
- TGM2 (transglutaminase 2)
- IL13 (interleukin 13)
- CNN2 (calponin 2)
- SDHB (succinate dehydrogenase complex iron sulfur subunit B)
